Organism: Danio rerio
Source: Gene Ontology annotations
Aspect: molecular function
Evidence codes: IBA biological aspect of ancestor; IEA electronic annotation; ISS sequence or structural similarity

Genes annotated directly (4):
- mt-nd4: contributes to, IBA
- pyroxd1 (pyridine nucleotide-disulphide oxidoreductase domain 1): enables, ISS; IEA
- ndufs8b: contributes to, IBA
- mt-nd1: contributes to, IBA

Further genes annotated to more specific terms (6):
ndufs2, mt-nd2, mt-nd3, ndufs7, nqo1, mt-nd5

GO term: NADH dehydrogenase activity
Catalysis of the reaction: NADH + H+ + acceptor = NAD+ + reduced acceptor.
Identifier: GO:0003954
Parent terms: is a oxidoreductase activity, acting on NAD(P)H
Child terms with annotated genes: NADH dehydrogenase (ubiquinone) activity (8); NADH dehydrogenase (quinone) (non-electrogenic) activity (1)
